Organism: Danio rerio
Source: Gene Ontology annotations
Aspect: biological process
Evidence codes: IMP mutant phenotype

Genes annotated directly (1):
- or55d1 (odorant receptor, family 55, subfamily D, member 1): acts upstream of or within, IMP PMID:27239939

GO term: detection of pheromone
The series of events in which a pheromone stimulus is received by a cell and converted into a molecular signal.
Identifier: GO:0043695
Parent terms: is a detection of chemical stimulus; is a response to pheromone
